Dom34-Hbs1 complex
Drosophila melanogaster, Gene Ontology annotations

A protein complex consisting of one subunit known as Dom34 or Pelota that has similarity to translation termination factor eRF1, and another subunit, Hbs1, that is a GTPase with similarity to translation termination factor eRF3. The Dom34-Hbs1 complex has a role in cotranslational mRNA quality control by promoting ribosomal subunit dissociation and peptidyl-tRNA release when translation is stalled, facilitating no-go decay and nonstop decay.

Identifier: GO:1990533
Synonyms: Dom34:Hbs1 complex
Parent terms: is a protein-containing complex
Aspect: cellular component
Evidence codes: IBA biological aspect of ancestor; IPI physical interaction

Genes annotated directly (1):
- pelo (pelota): part of, IPI with HBS1 PMID:26124316; IBA
